Organism: Homo sapiens
Source: Probes & Drugs

Targets (4):
- GCGR (glucagon receptor): cellular pActivity 7.26
- GIPR (gastric inhibitory polypeptide receptor): biochemical pActivity 6.37
- GLP1R (glucagon like peptide 1 receptor): biochemical pActivity 5.34
- KCNH2 (potassium voltage-gated channel subfamily H member 2): biochemical pActivity 5.27

Compound: PD119715
